Organism: Homo sapiens
Source: miEAA, GO Annotations indirect mature

microRNAs (2):
hsa-miR-193b-3p hsa-miR-615-3p

microRNA set: extracellular exosome biogenesis (GO:0097734)
